Disease: Xia-Gibbs syndrome
Species: Mus musculus
Database: Alliance of Genome Resources disease annotations
Description: An autosomal dominant intellectual developmental disorder that has material basis in an autosomal dominant mutation of the AHDC1 gene on chromosome 1p36.1-p35.3.
Identifier: DOID:0070055
Synonyms: AHDC1-RELATED CONDITION; AHDC1-RELATED DISORDERS; AHDC1-related intellectual disability-obstructive sleep apnea-mild dysmorphism syndrome; autosomal dominant mental retardation 25; MRD25; XIGIS
Parent terms: is a autosomal dominant intellectual developmental disorder; is a syndrome
Evidence codes: IEA electronic annotation; TAS traceable author statement

Associated genes (1):
- Ahdc1 (AT hook, DNA binding motif, containing 1): implicated, TAS (Ahdc1<em#Oro>) PMID:35585237 | implicated via orthology, IEA based on AHDC1 (Hsa)
